Organism: Homo sapiens
Source: Enrichr library Rummagene transcription factors
Set type: gene sets mined from supplementary tables of open-access papers
Resource: https://rummagene.com/

Genes (52):
BGN, MCM5, IFI27L2, YWHAH, BNIP3L, HPRT1, TNFRSF1B, FGD6, WNT7A, IFITM2, ZC2HC1C, INHBE, PDCD4, GATA3, LOX, RRM2B, GPD2, LUM, NINJ1, ATF5, LDB1, CSNK1E, AKR1A1, PTGES, TIMP1,
UQCRC2, HMMR, CD247, TMPO, RPTOR, IFI27, TPTEP2-CSNK1E, DLG1, FKBP5, CLTB, LAMB3, DAP, CDKN1A, IFITM3, GPR19, SEC31A, DOP1A, AQP9, IFI27L1, STC2, ACADS, SRPRB, FTL, TRIM33, CKMT2,
CBLB, PLAUR

Gene list: PMC8724844-bt-30-1-98-supple2.xlsx-Hallmark pathways-ETS2 ETS2
Study: PMC8724844
